Organism: Homo sapiens
Source: miEAA, GO Annotations indirect mature

microRNAs (50):
hsa-miR-10a-5p, hsa-miR-1262, hsa-miR-137-3p, hsa-miR-140-3p, hsa-miR-146b-5p, hsa-miR-181c-5p, hsa-miR-186-5p, hsa-miR-193b-3p, hsa-miR-197-3p, hsa-miR-199b-5p, hsa-miR-19a-3p, hsa-miR-204-5p, hsa-miR-20a-5p, hsa-miR-211-5p, hsa-miR-218-5p, hsa-miR-221-3p, hsa-miR-222-3p, hsa-miR-224-3p, hsa-miR-296-3p, hsa-miR-3124-3p, hsa-miR-335-5p, hsa-miR-34a-5p, hsa-miR-3692-3p, hsa-miR-374c-3p, hsa-miR-412-3p,
hsa-miR-4287, hsa-miR-4305, hsa-miR-4469, hsa-miR-4490, hsa-miR-4504, hsa-miR-4524b-3p, hsa-miR-4639-3p, hsa-miR-4685-3p, hsa-miR-4694-3p, hsa-miR-4701-3p, hsa-miR-4774-5p, hsa-miR-4778-3p, hsa-miR-517-5p, hsa-miR-522-3p, hsa-miR-549a-3p, hsa-miR-5684, hsa-miR-6079, hsa-miR-671-5p, hsa-miR-6736-5p, hsa-miR-6754-3p, hsa-miR-6828-5p, hsa-miR-6837-3p, hsa-miR-6867-3p, hsa-miR-7113-3p, hsa-miR-8063

microRNA set: detection of mechanical stimulus involved in sensory perception of sound (GO:0050910)
